microRNA set: positive regulation of oxidative phosphorylation uncoupler activity (GO:2000277)
Species: Homo sapiens
Database: miEAA, GO Annotations indirect mature

microRNAs (46):
hsa-miR-30a-3p hsa-miR-335-5p hsa-miR-4524a-3p hsa-miR-130b-3p hsa-miR-5585-3p hsa-miR-603 hsa-miR-32-3p hsa-miR-4789-3p hsa-miR-302c-3p hsa-miR-485-3p hsa-miR-152-3p hsa-miR-362-3p hsa-miR-205-3p hsa-miR-6867-5p hsa-miR-6083 hsa-miR-5011-5p hsa-miR-8064 hsa-miR-378a-5p hsa-miR-4276 hsa-miR-485-5p hsa-miR-148b-3p hsa-miR-3124-3p hsa-miR-130a-3p hsa-miR-23a-3p hsa-miR-4524b-3p
hsa-miR-3941 hsa-miR-1277-5p hsa-miR-30d-3p hsa-miR-92a-3p hsa-miR-4775 hsa-let-7b-5p hsa-miR-30e-3p hsa-miR-4311 hsa-miR-98-5p hsa-miR-425-3p hsa-miR-218-5p hsa-miR-511-3p hsa-miR-29b-3p hsa-miR-4668-5p hsa-miR-8485 hsa-miR-331-3p hsa-miR-329-3p hsa-miR-190a-3p hsa-miR-421 hsa-miR-520f-3p hsa-miR-148a-3p
